microRNA set: SAYSD1
Species: Homo sapiens
Database: miEAA, miRTarBase mature

microRNAs (2):
hsa-miR-192-5p hsa-miR-215-5p
